Organism: Homo sapiens
Source: Harmonizome dataset Virus MINT Protein-Viral Protein Interactions
Set type: viral protein
Association: protein-viral protein associations from curated protein interaction studies
Measurement: association by literature curation

Genes (11):
- TP73 (tumor protein p73)
- EP300 (EP300 lysine acetyltransferase)
- GPS2 (G protein pathway suppressor 2)
- SERTAD1 (SERTA domain containing 1)
- DLG1 (discs large MAGUK scaffold protein 1)
- MAGI1 (membrane associated guanylate kinase, WW and PDZ domain containing 1)
- TYK2 (tyrosine kinase 2)
- MCM7 (minichromosome maintenance complex component 7)
- UBE3A (ubiquitin protein ligase E3A)
- TP53 (tumor protein p53)
- BAK1 (BCL2 antagonist/killer 1)

Gene list: P04019
viral protein derived from Human papillomavirus type 11 (Virus MINT)
